Organism: Homo sapiens
Source: Rat Genome Database disease ontology annotations
Evidence codes: IAGP association of genotype and phenotype; ISS sequence or structural similarity

Genes annotated directly (1):
- CRYAB (crystallin alpha B): IAGP from ClinVar; IAGP from OMIM; IAGP from ClinVar PMID:23590293; 2 more

Disease: cataract 16 multiple types
A cataract that has material basis in heterozygous or homozygous mutation in the CRYAB gene on chromosome 11q.
Identifier: DOID:0110250
Synonyms: CATARACT, CONGENITAL LAMELLAR; CTRCT16
Parent terms: is a autosomal dominant disease; is a autosomal recessive disease; is a cataract
